Organism: Homo sapiens
Source: Alliance of Genome Resources disease annotations
Evidence codes: IAGP association of genotype and phenotype; IEA electronic annotation

Associated genes (1):
- SCN11A (sodium voltage-gated channel alpha subunit 11): implicated via orthology, IEA based on Scn11a (Mmu) | implicated, IAGP

Disease: hereditary sensory and autonomic neuropathy type 7
A hereditary sensory and autonomic neuropathy characterized by insensitivity to pain, mild muscle weakness, delayed motor development, hyperhidrosis and gastrointestinal dysfunction that has material basis in heterozygous mutation in the SCN11A gene on chromosome 3p22.
Identifier: DOID:0070149
Synonyms: congenital insensitivity to pain with gastrointestinal dysfunction and hyperhidrosis; hereditary sensory and autonomic neuropathy, type VII; HSAN7; HSAN VII
Parent terms: is a hereditary sensory and autonomic neuropathy; is a autosomal dominant disease; is a Congenital Pain Insensitivity
